# increased heart ventricle muscle contractility

Organism: Mus musculus
Source: Mouse Genome Informatics, Mammalian Phenotype annotations of single-gene genotypes

greater than the normal ability of the heart ventricle muscle to shorten or to develop increased tension, often measured by ventricular ejection fraction volume

Genes whose perturbation gives this phenotype (7):
- Anxa6 (annexin A6): Anxa6<tm1Moss>/Anxa6<tm1Moss> PMID:11919174
- Ednrb (endothelin receptor type B): Ednrb<tm1.1Nrd>/Ednrb<+> PMID:26240367
- Gata5 (GATA binding protein 5): Gata5<tm1.2Nemr>/Gata5<tm1.2Nemr> PMID:21633169
- Mmp9 (matrix metallopeptidase 9): Mmp9<tm1Tvu>/Mmp9<tm1Tvu> PMID:16126817
- Nos1 (nitric oxide synthase 1, neuronal): Nos1<tm1Plh>/Nos1<tm1Plh> PMID:12081996
- Nos3 (nitric oxide synthase 3, endothelial cell): Nos3<tm1Unc>/Nos3<tm1Unc> PMID:15841206
- Pdc (phosducin): Pdc<tm1Luhe>/Pdc<tm1Luhe> PMID:19959875

Further genes annotated to more specific terms (9):
- Akap12 (A kinase anchor protein 12)
- Arrb1 (arrestin, beta 1)
- Cav1 (caveolin 1, caveolae protein)
- Igf1 (insulin-like growth factor 1)
- Myh6 (myosin, heavy polypeptide 6, cardiac muscle, alpha)
- Obscn (obscurin, cytoskeletal calmodulin and titin-interacting RhoGEF)
- Pde1a (phosphodiesterase 1A, calmodulin-dependent)
- Plau (plasminogen activator, urokinase)
- Slc8a1 (solute carrier family 8 (sodium/calcium exchanger), member 1)

Identifier: MP:0005600
Synonyms: increased ventricle muscle contractility
Parent terms: is a increased cardiac muscle contractility
Child terms with annotated genes: increased heart left ventricle muscle contractility (8); increased heart right ventricle muscle contractility (1)
